Retinal Dysplasia
Rattus norvegicus, Rat Genome Database disease ontology annotations

Congenital, often bilateral, retinal abnormality characterized by the arrangement of outer nuclear retinal cells in a palisading or radiating pattern surrounding a central ocular space. This disorder is sometimes hereditary.

Identifier: DOID:9006597
Synonyms: Retinal Dysplasias
Parent terms: is a retinal disease; is a Hereditary Eye Diseases; is a Eye Abnormalities
Child terms with annotated genes: microcephaly with or without chorioretinopathy, lymphedema, or mental retardation (1)
Evidence codes: ISO sequence orthology

Genes annotated directly (3):
- Abca4 (ATP binding cassette subfamily A member 4): ISO from ClinVar PMID:10090887
- Crb1 (crumbs cell polarity complex component 1): treatment, ISO PMID:24346171
- Slbp (stem-loop histone mRNA binding protein): ISO from CTD PMID:30695021

Further genes annotated to more specific terms (1):
Kif11
